# Kidney Function- Proximal Convoluted Tubule

Organism: Homo sapiens
Source: SMPDB, Enrichment Map gene sets

Genes (16):
SLC7A7, SLC1A1, SLC22A6, SLC7A8, SLC38A4, SLC7A9, SLC22A2, SLC9A1, SLC3A2, SLC7A6, SLC6A20, SLC3A1, SLC4A4, AQP1, SLC7A5, CA1

Identifier: SMP0121001
